AK5 (Homo sapiens): relations recorded in curated interaction databases

AK5 interacts with CEBPA (BioGRID) [PMID 18239623]; CPNE6 (IntAct/BioGRID) [PMID 16169070]; DDX39A (BioGRID) [PMID 32393512]; INTS15 (IntAct/BioGRID) [PMID 16169070]; NUCKS1 (IntAct/BioGRID) [PMID 16169070]; RNF114 (IntAct/BioGRID) [PMID 16169070]; STRN4 (IntAct/BioGRID) [PMID 16169070]; TRIM46 (IntAct/BioGRID) [PMID 16169070]; UGDH (IntAct/BioGRID) [PMID 16169070]; YWHAZ (IntAct) [PMID 16959763].